bat
Homo sapiens, Harmonizome dataset GeneRIF Biological Term Annotations

Set type: biological term
Association: gene-biological term associations from literature-supported statements describing functions of genes
Measurement: association by literature curation

Genes (21):
- VDR (vitamin D receptor)
- ROCK1 (Rho associated coiled-coil containing protein kinase 1)
- BAG6 (BAG cochaperone 6)
- PPARGC1A (PPARG coactivator 1 alpha)
- RHOA (ras homolog family member A)
- MSH6 (mutS homolog 6)
- RAB5A (RAB5A, member RAS oncogene family)
- IRF4 (interferon regulatory factor 4)
- ABHD16A (abhydrolase domain containing 16A, phospholipase)
- ADRB3 (adrenoceptor beta 3)
- ACTA1 (actin alpha 1, skeletal muscle)
- LACRT (lacritin)
- ACE2 (angiotensin converting enzyme 2)
- IGFBP2 (insulin like growth factor binding protein 2)
- FGF21 (fibroblast growth factor 21)
- PRKG1 (protein kinase cGMP-dependent 1)
- HIF1A (hypoxia inducible factor 1 subunit alpha)
- UCP1 (uncoupling protein 1)
- DLK1 (delta like non-canonical Notch ligand 1)
- PRRC2A (proline rich coiled-coil 2A)
- INSR (insulin receptor)
